# ERKs are inactivated

Organism: Homo sapiens
Source: Harmonizome dataset Reactome Pathways 2024
Set type: pathway
Association: protein-pathway associations from curated pathways
Measurement: association by literature curation

Genes (13):
DUSP7, PPP2R1B, DUSP3, PPP2CB, VRK3, DUSP4, DUSP6, MAPK3, MAPK7, PPP2CA, MAPK1, PPP2R5D, PPP2R1A

Link: https://reactome.org/PathwayBrowser/#/R-HSA-202670
